ZNF606 (zinc finger protein 606)
Homo sapiens, ChEA3 tissue library, breast

Content: genes co-expressed with the factor in samples of this tissue

Co-expressed genes (300):
ZNF417, ERVK3-1, ZNF733P, GS1-466O4.5, FERD3L, SPATA31A7, ZNF776, PHLDB3, PRSS44P, KLF18, UNC93A, ZNF713, KRTAP4-6, CTRC, RP11-25J3.2, RP11-713P14.1, OR2A15P, PSMA8, FOXN1, GOLGA8F, TTC24, KRT16P1, AC004953.1, GOLGA8UP, RP11-7G12.2,
ARHGAP9, FOXS1, CPXCR1, CTC-457E21.4, RP3-388M5.8, OR4F8P, AC097359.2, ACTN4P1, RP11-241N4.2, ZNF772, CTD-2331H12.5, CENPVL3, POLR2J2, CTB-47B8.5, SLAMF6P1, CRYGA, IL17A, SMIM23, RPSAP6, AL591704.9, CTC-457E21.5, BIN2P2, AC008984.5, CTD-2026D20.3, POLD2P1,
CDRT15P5, RP11-60C6.5, CTC-459F4.7, RP11-467P22.5, SLC2AXP1, MTCL1P1, AC007253.1, RP11-104D21.1, RP11-107P7.2, TRBV5-8, EIF4E2P1, VN1R34P, CST8, CCNL2P1, RP11-346J10.2, CER1, RP11-750I4.2, RP11-524L6.3, CEACAMP1, OR4A13P, OR1AA1P, EIF4BP1, HMGB1P48, RP11-109N23.1, RPL7L1P7,
ARAFP1, AC079325.5, BRD7P5, RFPL4AP5, HCG19P, AC024082.3, SSU72L3, AC009892.5, CTB-83J4.3, ANKRD34B, RP13-225O21.5, RP11-101E5.2, NUTF2P6, SLC25A1P3, LINC00265-3P, DUSP12P1, UBL5P3, OR4B2P, RP11-983C2.1, IGHVII-51-2, ADAM20, MLN, RP11-529O20.2, SPATA31A6, ZNF785,
RP11-61D1.3, OR4C15, AKAP14, SSU72L4, FAM86GP, KRTAP13-5P, RP11-149P14.1, CTD-2230M5.3, RP11-612J15.3, UTF1, OR52E3P, NUTF2P2, GOLGA8G, PRSS42P, OR10G9, RP11-684B2.5, EEF1GP6, CXXC1P1, RP11-656A10.1, FMO11P, RP11-588H23.5, NOS2P2, TFAP2E, RP11-524L6.2, AC105052.1,
TRBV12-2, TPMTP4, CTD-2526L21.2, RP11-479F13.1, CTB-52I2.3, RP11-448N11.1, RP11-419N10.5, ELOCP23, ACP7, RP11-455J15.1, OR4C16, RTL3, RP11-451H23.2, SAP18P1, RBMX2P1, DEFB135, RP11-267D19.2, BCO1, RP11-82K18.2, HMGN2P41, KLF8P1, RP11-45P15.2, RP11-327P2.7, PRAMEF25, RP11-185N2.1,
PPP1R2C, LCORL, UNC93B4, XIRP1, IFNA17, RP11-346J10.3, RP11-493E3.2, ISL1, RP11-98L5.4, RPL7P52, NPFFR1, CACNA1S, CH17-60O17.1, GUSBP8, RFPL2, NPM1P28, INCA1, OR2J4P, RPL21P8, AC093698.1, INSYN2B, HNRNPA1P45, CPT1C, DEFA11P, PRSS45P,
PTPRVP, KNDC1, KRT16P3, VN1R8P, RP11-526D8.7, ZNF329, RPL7P40, NAT8, RP11-109N23.6, RP11-795H16.2, SLC25A1P1, OR5AO1P, MRPL51P2, RP11-74D3.2, ATP5PBP2, RP11-701B6.1, RPL7P61, P2RX4, LY6G5C, NTF6G, AC083760.1, DEFB108C, TLCD5, RP5-890O15.3, IGHV8-51-1,
XXBAC-BPGBPG34I8.1, RP11-169D4.3, AC005477.1, KRT18P60, PLEKHA1, TAPT1, ZNF83, RP11-1259L22.2, RP11-134L4.2, ZNF264, CCDC62, RPS10P21, RPS15AP34, TCL1B, GRM5, RP11-40H20.5, DCDC2C, TMPRSS11BNL, RP11-107P7.6, ARL2BPP4, CTC-235G5.2, FAM187B, RP11-613E4.5, RP11-1152B5.1, IGHV3-50,
MTND1P22, RBMXP2, SEPHS2P1, ARRB2, FAM170A, GIP, RETREG2, RP11-136I13.2, EMX1, SPDYE7P, RP11-706C16.13, CTD-3116E22.6, DUSP15, RP4-597N16.1, HCFC2P1, ZFAND4, PNPT1P1, VWA2, CTD-2021A8.3, PAICSP5, RP11-476B13.2, RP11-123M21.2, RP1-272E8.2, KIF26B, VN1R9P,
ATP1A4, DACH2, OR11K1P, KIF6, IGHV3-52, ZNF544, RP11-272L13.2, ZFP14, OPRL1, RP5-849H19.2, RDH13, ZNF418, HNRNPA3P13, C1orf167, KCNG1, IFNL3P1, KCNJ5, TTC21B, AC092835.2, BCAP31P1, ANO2, RP11-229P13.27, ZNF780B, RP11-101E19.7, DUX4L45,
KRT8P1, ZNF814, RP11-290L7.5, RP11-347H15.1, RPLP0P11, THAP12P6, RP11-429H5.1, RP11-515E23.1, OR1L4, PCDH11X, RPL21P126, TRAPPC2, RP11-132J14.3, RP3-432I18.1, OR2AI1P, HCG27, ZNF682, HEXIM1, AGBL4, ZNF763, PCDHA10, RP11-560O20.1, RP11-144A16.3, TPT1P12, JUND
